# Epidermolysis Bullosa Simplex 4, Localized or Generalized Intermediate, Autosomal Recessive

Organism: Rattus norvegicus
Source: Rat Genome Database disease ontology annotations
Evidence codes: ISO sequence orthology

Genes annotated directly (1):
- Exph5 (exophilin 5): ISO from OMIM; ISO from ClinVar PMID:23176819

Identifier: DOID:9008927
Synonyms: EBNS; EBS4; Epidermolysis Bullosa, Nonspecific, Autosomal Recessive; EXPH5-RELATED CONDITION
Parent terms: is a epidermolysis bullosa simplex
